Organism: Homo sapiens
Source: Human Protein Atlas

Genes (772):
- CHAC1: (potential, p 1.06e-4)
- STC2: (potential, p 1.21e-6)
- PLPP5: (potential, p 3.26e-4)
- FOXM1: (potential, p 3.66e-10)
- IGKV1OR2-108: (potential, p 2.71e-4)
- RPS27: (potential, p 3.81e-5)
- PAK1IP1: (potential, p 6.80e-5)
- TRNP1: (potential, p 4.14e-4)
- SPC24: (potential, p 3.32e-7)
- P4HA2 (prolyl 4-hydroxylase subunit alpha 2): (potential, p 5.23e-5)
- PDZD4: (potential, p 6.73e-4)
- TMEM59L: (potential, p 2.46e-5)
- APLP1: (potential, p 3.17e-5)
- CCL20: (potential, p 8.25e-5)
- LMAN2: (potential, p 2.10e-4)
- ASF1B: (potential, p 3.25e-10)
- GRAMD1A: (potential, p 2.57e-4)
- COL5A2 (collagen type V alpha 2 chain): (potential, p 1.60e-10)
- TUFT1 (tuftelin 1): (potential, p 2.56e-4)
- PAEP: (potential, p 5.28e-4)
- IGKV1-27: (potential, p 4.70e-4)
- UGDH (UDP-glucose 6-dehydrogenase): (potential, p 1.13e-5)
- C17orf58: (potential, p 1.36e-4)
- UXT: (potential, p 4.28e-4)
- AKR1B15: (potential, p 1.57e-5)
- SBSN (suprabasin): (potential, p 2.62e-4)
- RPL7: (potential, p 8.54e-4)
- PPM1N: (potential, p 8.38e-4)
- SAMD5: (potential, p 1.37e-4)
- RHBG: (potential, p 2.45e-4)
- FBLN1: (potential, p 5.88e-5)
- KIAA1755: (potential, p 5.77e-4)
- LMAN2L: (potential, p 3.24e-4)
- NQO1: (potential, p 8.44e-5)
- ASPH: (potential, p 5.81e-6)
- SLC52A3: (potential, p 4.35e-5)
- CACNA1H: (potential, p 9.56e-5)
- HEYL: (potential, p 4.53e-5)
- PECAM1: (potential, p 7.07e-4)
- TMEM204: (potential, p 1.90e-4)
- MYBL2 (MYB proto-oncogene like 2): (potential, p 9.83e-9)
- PAQR4: (potential, p 7.60e-5)
- STING1: (potential, p 6.29e-4)
- ZNF280C: (potential, p 8.52e-5)
- COL1A1 (collagen type I alpha 1 chain): (potential, p 8.35e-7)
- C1orf198: (potential, p 3.04e-4)
- CPLX2: (potential, p 5.52e-6)
- CCT3: (potential, p 1.40e-8)
- ATAD2: (potential, p 1.04e-9)
- AGAP2: (potential, p 1.56e-4)
- SEMA3B: (potential, p 6.68e-5)
- LY6K: (potential, p 6.34e-4)
- PITX2: (potential, p 4.07e-7)
- IL33: (potential, p 6.68e-5)
- PTP4A1 (protein tyrosine phosphatase 4A1): (potential, p 7.91e-4)
- RPS24: (potential, p 3.80e-4)
- SRGAP1: (potential, p 2.81e-6)
- HPRT1: (potential, p 7.00e-7)
- CBX1 (chromobox 1): (potential, p 5.86e-4)
- BICD1: (potential, p 3.28e-5)
- PDK4: (potential, p 4.73e-4)
- SIT1: (potential, p 8.51e-4)
- CPNE5: (potential, p 1.79e-4)
- LMNB1: (potential, p 3.77e-9)
- TSACC: (potential, p 1.23e-5)
- PCNA: (potential, p 7.46e-4)
- FABP6: (potential, p 7.43e-4)
- VTN: (potential, p 1.00e-4)
- PTHLH (parathyroid hormone like hormone): (potential, p 4.19e-6)
- FOXA1: (potential, p 7.35e-7)
- AAMP (angio associated migratory cell protein): (potential, p 7.10e-4)
- PEG10: (potential, p 3.29e-6)
- FOXP3: (potential, p 9.07e-4)
- FXR1: (potential, p 3.75e-4)
- SHCBP1: (potential, p 2.94e-11)
- IGHG4: (potential, p 6.78e-5)
- H2BC4 (H2B clustered histone 4): (potential, p 5.56e-4)
- FAM171B: (potential, p 8.21e-7)
- RAPGEFL1 (Rap guanine nucleotide exchange factor like 1): (potential, p 7.53e-4)
- AP3S1: (potential, p 5.05e-5)
- SNAI2: (potential, p 1.88e-5)
- MINPP1: (potential, p 1.04e-4)
- AIDA: (potential, p 1.62e-5)
- RPLP2: (potential, p 2.05e-5)
- PCOLCE (procollagen C-endopeptidase enhancer): (potential, p 3.07e-4)
- NOS3: (potential, p 2.68e-5)
- CACYBP: (potential, p 1.17e-5)
- DDR2: (potential, p 5.22e-7)
- OIP5: (potential, p 2.85e-6)
- SPAG5 (sperm associated antigen 5): (potential, p 1.76e-4)
- ALG3: (potential, p 3.92e-4)
- CCDC59: (potential, p 9.95e-4)
- CASK: (potential, p 2.57e-4)
- GEMIN6: (potential, p 1.14e-4)
- CHRDL2: (potential, p 9.61e-4)
- EEF1AKMT4: (potential, p 2.00e-6)
- HEPH: (potential, p 1.19e-4)
- PEA15: (potential, p 8.10e-4)
- EXO1: (potential, p 1.27e-9)
- JMJD6: (potential, p 1.52e-4)
- RUSC1: (potential, p 1.34e-4)
- CHAF1B: (potential, p 2.29e-4)
- PFDN2: (potential, p 2.92e-10)
- INMT: (potential, p 2.72e-4)
- SERPINH1 (serpin family H member 1): (potential, p 1.04e-4)
- PANX2: (potential, p 7.90e-5)
- MFAP4: (potential, p 7.70e-5)
- IGKV6-21: (potential, p 3.04e-4)
- MKI67: (potential, p 1.62e-11)
- IGLV1-50: (potential, p 2.55e-5)
- DPYSL3: (potential, p 6.69e-6)
- GCLM: (potential, p 7.37e-4)
- TRIP13: (potential, p 9.40e-7)
- SRGAP2: (potential, p 2.26e-4)
- CDCA7: (potential, p 7.85e-6)
- RAB10: (potential, p 7.62e-4)
- PLA2G2A (phospholipase A2 group IIA): (potential, p 1.56e-4)
- PRELP: (potential, p 5.70e-7)
- EXOSC5: (potential, p 3.06e-5)
- HNRNPAB: (potential, p 9.40e-4)
- DNAJC10: (potential, p 7.35e-4)
- COL5A3: (potential, p 2.26e-8)
- MZB1: (potential, p 2.83e-4)
- PAPPA2: (potential, p 1.13e-4)
- CSGALNACT1: (potential, p 9.64e-4)
- NETO2: (potential, p 3.60e-6)
- MMP1: (potential, p 2.86e-5)
- RADX: (potential, p 2.11e-5)
- MAP2: (potential, p 8.85e-4)
- PCSK6: (potential, p 2.77e-4)
- FOXS1: (potential, p 5.23e-4)
- ANLN: (potential, p 2.05e-10)
- INTS7: (potential, p 5.48e-4)
- NRARP: (potential, p 3.34e-4)
- CHGA (chromogranin A): (potential, p 1.05e-6)
- PIMREG: (potential, p 6.70e-6)
- RAD51AP1: (potential, p 3.31e-8)
- GNPAT: (potential, p 8.34e-4)
- SEC61A2: (potential, p 6.31e-4)
- SRP68: (potential, p 2.84e-5)
- RPL28: (potential, p 7.26e-4)
- TOX2: (potential, p 6.40e-7)
- NIFK: (potential, p 8.84e-5)
- ASPN: (potential, p 2.46e-5)
- PKMYT1: (potential, p 1.57e-5)
- SEMA6B: (potential, p 1.36e-4)
- EPHA3: (potential, p 4.79e-6)
- ZFAND1: (potential, p 8.17e-4)
- FJX1: (potential, p 8.84e-4)
- SEPTIN2: (potential, p 5.10e-4)
- NACA (nascent polypeptide associated complex subunit alpha): (potential, p 5.77e-5)
- DTL: (potential, p 1.68e-7)
- H3C10: (potential, p 4.61e-7)
- UGT1A8: (potential, p 8.27e-5)
- OLFML1: (potential, p 2.76e-5)
- EBI3: (potential, p 7.99e-4)
- CDH3: (potential, p 7.77e-4)
- EPB41L4B: (potential, p 5.98e-6)
- ADGRA2: (potential, p 2.00e-5)
- SELENOM: (potential, p 4.90e-4)
- CDKN3: (potential, p 3.07e-9)
- MAST2: (potential, p 4.05e-5)
- LRP11: (potential, p 9.92e-4)
- SSR2: (potential, p 1.44e-4)
- LMCD1: (potential, p 7.86e-4)
- UGT1A9: (potential, p 7.29e-5)
- SMIM13: (potential, p 5.55e-4)
- PCSK5: (potential, p 4.18e-9)
- ACTC1: (potential, p 2.33e-6)
- PPP1R18: (potential, p 8.64e-7)
- PHTF2: (potential, p 7.52e-4)
- GMCL1: (potential, p 3.34e-4)
- RPS15A: (potential, p 5.21e-4)
- AMMECR1: (potential, p 1.68e-4)
- CCDC80 (coiled-coil domain containing 80): (potential, p 1.28e-4)
- FZD7: (potential, p 9.38e-8)
- ZNF518B: (potential, p 7.51e-4)
- PDCD5: (potential, p 3.13e-8)
- AKR1C3: (potential, p 3.70e-4)
- RAPGEF4: (potential, p 4.86e-6)
- MCMDC2 (minichromosome maintenance domain containing 2): (potential, p 1.88e-4)
- UBQLN4: (potential, p 2.00e-4)
- ITGA11: (potential, p 1.40e-4)
- TPX2 (TPX2 microtubule nucleation factor): (potential, p 4.73e-13)
- FDCSP: (potential, p 3.35e-5)
- MED10: (potential, p 6.44e-4)
- KIF11: (potential, p 8.70e-10)
- NOP58: (potential, p 5.18e-8)
- EGFLAM: (potential, p 6.62e-4)
- NDUFAF2: (potential, p 1.06e-5)
- STIP1: (potential, p 6.56e-4)
- LYAR: (potential, p 4.83e-7)
- SAPCD2: (potential, p 1.38e-7)
- SUCNR1: (potential, p 5.61e-4)
- ECSCR: (potential, p 3.64e-5)
- GPR171: (potential, p 4.85e-4)
- CCNJL: (potential, p 2.16e-4)
- IGLC3: (potential, p 6.01e-5)
- HSPA5: (potential, p 1.44e-4)
- PRR5L: (potential, p 4.18e-4)
- EN2 (engrailed homeobox 2): (potential, p 1.18e-5)
- CCL21 (C-C motif chemokine ligand 21): (potential, p 7.27e-4)
- B4GALNT1: (potential, p 1.37e-7)
- ENSG00000267740: (potential, p 8.89e-4)
- FNTA (farnesyltransferase, CAAX box, subunit alpha): (potential, p 2.27e-5)
- R3HDM1: (potential, p 9.89e-5)
- TMEM119: (potential, p 9.04e-5)
- SNTB1: (potential, p 2.38e-4)
- NBDY: (potential, p 1.78e-5)
- TIE1: (potential, p 2.02e-4)
- RNF2: (potential, p 9.10e-4)
- XPOT: (potential, p 2.02e-4)
- ADH1B: (potential, p 1.19e-4)
- CENPW: (potential, p 1.01e-8)
- UGT1A1: (potential, p 1.15e-7)
- PPP3R1: (potential, p 3.65e-4)
- HEG1: (potential, p 1.19e-5)
- GPRC5A (G protein-coupled receptor class C group 5 member A): (potential, p 1.57e-5)
- KIF18B: (potential, p 1.39e-7)
- ANGPT2: (potential, p 1.27e-4)
- HJURP: (potential, p 1.30e-9)
- UCP2: (potential, p 8.10e-4)
- PSMA4: (potential, p 9.88e-4)
- C9orf40: (potential, p 9.74e-4)
- CCN4: (potential, p 6.06e-5)
- RAB40B: (potential, p 7.58e-4)
- CMTM8: (potential, p 7.90e-5)
- CPZ: (potential, p 6.29e-4)
- TMEM158: (potential, p 4.13e-4)
- EMILIN1: (potential, p 4.15e-4)
- RAD51: (potential, p 6.51e-8)
- SLC39A14: (potential, p 3.28e-4)
- PARPBP: (potential, p 4.19e-4)
- RPL23A: (potential, p 2.17e-4)
- IGHV3-30: (potential, p 5.58e-4)
- KYNU (kynureninase): (potential, p 4.65e-4)
- LHFPL6: (potential, p 6.70e-6)
- FKBP10: (potential, p 7.58e-4)
- POLR1B: (potential, p 5.37e-5)
- CPS1: (potential, p 6.37e-5)
- YWHAZ: (potential, p 8.80e-4)
- TK1: (potential, p 1.00e-7)
- RPS11: (potential, p 7.30e-4)
- CKS2: (potential, p 1.69e-9)
- NMU: (potential, p 7.06e-4)
- IGLV10-54: (potential, p 3.83e-4)
- ME1: (potential, p 1.06e-4)
- APOBEC3B: (potential, p 6.07e-4)
- ITGA5: (potential, p 6.56e-4)
- ZBTB2: (potential, p 3.38e-5)
- RPL37: (potential, p 1.03e-5)
- PPP2R2C: (potential, p 8.98e-4)
- HSD11B1 (hydroxysteroid 11-beta dehydrogenase 1): (potential, p 1.03e-5)
- TFAP2A: (potential, p 3.51e-5)
- CKAP2: (potential, p 5.66e-4)
- NUDT5: (potential, p 2.81e-4)
- RBM17: (potential, p 1.62e-4)
- MYH11: (potential, p 5.83e-4)
- RPL38: (potential, p 7.95e-4)
- AURKB: (potential, p 2.76e-9)
- PDGFRB: (potential, p 5.35e-5)
- HOXD10: (potential, p 2.21e-4)
- ADA: (potential, p 5.82e-5)
- TROAP: (potential, p 1.65e-14)
- HOXD3: (potential, p 6.98e-6)
- MORF4L2: (potential, p 4.78e-4)
- SUCO: (potential, p 6.46e-5)
- NOTCH1: (potential, p 2.84e-4)
- H2AC25: (potential, p 1.39e-4)
- BUB1: (potential, p 1.62e-6)
- INTS8: (potential, p 2.06e-4)
- SLITRK6: (potential, p 2.46e-5)
- TRAM1 (translocation associated membrane protein 1): (potential, p 2.12e-8)
- NEURL1B: (potential, p 3.97e-8)
- TFE3: (potential, p 9.57e-4)
- NDNF: (potential, p 5.79e-4)
- BIRC5: (potential, p 6.21e-12)
- RFTN1 (raftlin, lipid raft linker 1): (potential, p 6.05e-5)
- RNASEH2A: (potential, p 2.17e-5)
- FRZB: (potential, p 2.38e-4)
- ITGBL1: (potential, p 6.29e-7)
- MFGE8: (potential, p 6.02e-5)
- POMK: (potential, p 2.43e-5)
- HMMR: (potential, p 3.18e-7)
- MYBL1: (potential, p 2.03e-5)
- SSC4D: (potential, p 3.04e-5)
- F2R: (potential, p 1.32e-5)
- FASN: (potential, p 3.88e-4)
- NXPH4: (potential, p 8.24e-6)
- PTGIS (prostaglandin I2 synthase): (potential, p 1.10e-5)
- PDLIM2: (potential, p 4.46e-6)
- GPX2: (potential, p 2.03e-5)
- AURKA: (potential, p 1.01e-5)
- TANK: (potential, p 5.97e-4)
- HMGB2: (potential, p 3.09e-4)
- IQGAP3: (potential, p 1.74e-6)
- CCN5: (potential, p 9.56e-5)
- HAPLN3: (potential, p 5.67e-7)
- CDCA5: (potential, p 1.44e-7)
- ABCC2: (potential, p 5.54e-5)
- FOLH1: (potential, p 3.87e-5)
- SCNM1: (potential, p 3.80e-4)
- SLC29A1: (potential, p 1.37e-4)
- RESF1: (potential, p 2.02e-5)
- IFI16: (potential, p 6.16e-5)
- NDC80: (potential, p 4.98e-4)
- VEGFA: (potential, p 4.09e-5)
- CDC45: (potential, p 5.82e-5)
- CCNF: (potential, p 3.45e-4)
- GALNT17: (potential, p 2.89e-4)
- SLC7A1: (potential, p 8.76e-4)
- C8orf76: (potential, p 9.58e-4)
- MMD: (potential, p 1.24e-6)
- ORC6: (potential, p 1.54e-7)
- EZH2: (potential, p 5.10e-5)
- IGLV3-19: (potential, p 7.35e-4)
- ACTN1 (actinin alpha 1): (potential, p 1.38e-5)
- NPM3: (potential, p 1.41e-4)
- DNAJC25-GNG10: (potential, p 1.37e-4)
- SSB: (potential, p 9.44e-5)
- PRR11: (potential, p 8.25e-6)
- CDCA4: (potential, p 9.76e-4)
- NEB: (potential, p 7.26e-4)
- CDK4: (potential, p 5.35e-4)
- MEIS2: (potential, p 2.24e-5)
- GOLT1A: (potential, p 5.55e-4)
- MAT1A: (potential, p 7.98e-7)
- TYW3: (potential, p 4.34e-4)
- MYDGF: (potential, p 6.57e-6)
- RPL31: (potential, p 3.54e-4)
- GPATCH2: (potential, p 1.57e-4)
- ADGRF5: (potential, p 9.77e-4)
- DCAF13: (potential, p 1.52e-6)
- LRIF1: (potential, p 5.26e-4)
- MAPKAPK2 (MAPK activated protein kinase 2): (potential, p 2.31e-5)
- MYRF (myelin regulatory factor): (potential, p 2.86e-4)
- UTP25 (UTP25 small subunit processome component): (potential, p 5.17e-4)
- CCT6A: (potential, p 2.45e-4)
- LTV1: (potential, p 6.71e-6)
- FAM171A2: (potential, p 4.15e-6)
- APLNR: (potential, p 1.57e-4)
- SGO2: (potential, p 3.68e-4)
- SRXN1: (potential, p 1.24e-5)
- TMEM45B (transmembrane protein 45B): (potential, p 8.02e-4)
- IGKV1-33: (potential, p 1.69e-4)
- RASGRF2: (potential, p 1.36e-4)
- NGF: (potential, p 6.00e-6)
- LRP8: (potential, p 1.18e-6)
- GASK1B: (potential, p 5.54e-4)
- CERCAM: (potential, p 2.71e-4)
- P4HA1: (potential, p 4.02e-6)
- RFLNB: (potential, p 3.42e-5)
- MFAP5 (microfibril associated protein 5): (potential, p 5.98e-4)
- LRATD1: (potential, p 4.54e-4)
- PRRX1: (potential, p 7.68e-9)
- ELOVL5: (potential, p 1.04e-8)
- ADAMTS4: (potential, p 6.01e-9)
- ABCA12: (potential, p 1.28e-4)
- KIF20A (kinesin family member 20A): (potential, p 5.78e-12)
- RACGAP1: (potential, p 4.71e-4)
- PID1: (potential, p 8.69e-4)
- TOP1MT: (potential, p 1.88e-4)
- PPP1R14A: (potential, p 9.52e-4)
- DSCC1: (potential, p 6.86e-4)
- MTFR2: (potential, p 7.44e-7)
- ADAM19: (potential, p 7.10e-5)
- TSPAN5: (potential, p 2.53e-4)
- JADE3: (potential, p 1.21e-4)
- C16orf89: (potential, p 5.99e-6)
- FAM3C: (potential, p 4.91e-4)
- MATN2: (potential, p 5.66e-4)
- RRM2: (potential, p 1.54e-11)
- EBF1: (potential, p 6.87e-5)
- TNNT1: (potential, p 4.30e-4)
- IPMK: (potential, p 9.58e-4)
- DGUOK: (potential, p 9.98e-5)
- TUBB: (potential, p 3.24e-4)
- PGF (placental growth factor): (potential, p 2.67e-5)
- PLCG2: (potential, p 4.92e-4)
- NPTX2: (potential, p 1.09e-4)
- ASAP1 (ArfGAP with SH3 domain, ankyrin repeat and PH domain 1): (potential, p 3.50e-4)
- DEPDC1B: (potential, p 3.03e-8)
- ZNF281: (potential, p 1.00e-4)
- NCAPH: (potential, p 3.98e-9)
- ISLR: (potential, p 1.00e-4)
- UGT3A1 (UDP glycosyltransferase family 3 member A1): (potential, p 3.94e-5)
- POLR2D: (potential, p 1.00e-4)
- CDCA3 (cell division cycle associated 3): (potential, p 1.46e-7)
- MARS1: (potential, p 2.16e-5)
- PLS3: (potential, p 4.11e-5)
- FNDC1: (potential, p 2.57e-8)
- PIM2: (potential, p 1.69e-4)
- PDGFRL (platelet derived growth factor receptor like): (potential, p 1.65e-4)
- CCNB2: (potential, p 4.74e-13)
- MED30 (mediator complex subunit 30): (potential, p 5.62e-4)
- KLK6: (potential, p 1.77e-5)
- NALF2: (potential, p 8.69e-4)
- SKA2: (potential, p 3.36e-6)
- GPR4: (potential, p 1.12e-6)
- CCT4: (potential, p 2.54e-4)
- TOMM5: (potential, p 9.02e-4)
- TMEM97: (potential, p 3.20e-4)
- MTSS2: (potential, p 1.71e-4)
- DOK6: (potential, p 5.49e-4)
- KCNK3: (potential, p 3.10e-4)
- RPL22L1 (ribosomal protein L22 like 1): (potential, p 3.65e-4)
- COL4A1: (potential, p 3.02e-6)
- IGFBP3: (potential, p 7.23e-5)
- UHRF1: (potential, p 1.83e-7)
- PCLAF: (potential, p 2.17e-7)
- NOL10: (potential, p 6.05e-4)
- CYP4F11: (potential, p 4.74e-4)
- IL4I1: (potential, p 1.44e-4)
- TMEM185B: (potential, p 1.38e-4)
- RPL35A: (potential, p 2.33e-4)
- CD79B: (potential, p 3.33e-4)
- HSPE1 (heat shock protein family E (Hsp10) member 1): (potential, p 4.41e-4)
- TTLL6: (potential, p 9.13e-5)
- SNRPD2: (potential, p 2.65e-6)
- CCDC167: (potential, p 5.86e-4)
- IGKV3-7: (potential, p 5.65e-4)
- NME1: (potential, p 1.18e-4)
- NEK2 (NIMA related kinase 2): (potential, p 1.70e-8)
- RPL10: (potential, p 4.32e-4)
- IGHV4-61: (potential, p 5.09e-4)
- ORC1: (potential, p 1.33e-4)
- PSMD14: (potential, p 4.34e-5)
- CCL19: (potential, p 5.71e-5)
- SPINDOC: (potential, p 1.88e-5)
- GUCY1B1: (potential, p 7.61e-4)
- INHBA: (potential, p 4.41e-5)
- TGFB1I1: (potential, p 9.32e-4)
- KLK1: (potential, p 7.13e-4)
- BCL6B: (potential, p 1.35e-4)
- ADGRG2: (potential, p 5.69e-9)
- STC1: (potential, p 2.28e-5)
- ACAN: (potential, p 9.30e-8)
- TRIB3: (potential, p 2.27e-5)
- NAV1: (potential, p 4.22e-4)
- ERICH2: (potential, p 4.70e-4)
- G6PD: (potential, p 4.14e-5)
- COL12A1: (potential, p 7.81e-7)
- GJA5: (potential, p 1.22e-6)
- NUF2: (potential, p 1.54e-8)
- EMP2: (potential, p 6.54e-4)
- IGLV2-23: (potential, p 4.71e-5)
- SYT7: (potential, p 5.24e-7)
- CCDC34: (potential, p 1.66e-4)
- HSD17B14 (hydroxysteroid 17-beta dehydrogenase 14): (potential, p 8.46e-4)
- C14orf132 (chromosome 14 open reading frame 132): (potential, p 5.66e-4)
- ELOC: (potential, p 9.88e-4)
- GJA4: (potential, p 1.10e-4)
- SEPTIN4: (potential, p 1.32e-4)
- CDC20: (potential, p 7.85e-11)
- HSP90AB1: (potential, p 4.28e-4)
- CCNE1: (potential, p 4.27e-4)
- UCK2: (potential, p 1.45e-7)
- HEATR1: (potential, p 5.07e-5)
- MPHOSPH10: (potential, p 1.94e-4)
- HNRNPA1: (potential, p 1.04e-4)
- MANEAL: (potential, p 4.47e-5)
- LAGE3: (potential, p 5.82e-6)
- BIRC3: (potential, p 1.96e-4)
- PLK1 (polo like kinase 1): (potential, p 1.05e-8)
- POLR3G: (potential, p 3.39e-4)
- ADAM23: (potential, p 1.46e-5)
- MELK: (potential, p 6.15e-6)
- PIR: (potential, p 7.64e-5)
- UGT1A10: (potential, p 6.97e-4)
- C1S: (potential, p 7.14e-5)
- MMS22L: (potential, p 1.77e-4)
- NUMBL: (potential, p 3.57e-5)
- AHSA1: (potential, p 3.63e-5)
- TLR6: (potential, p 3.87e-4)
- CENPI: (potential, p 1.01e-4)
- PNRC1: (potential, p 5.74e-4)
- ZNF239: (potential, p 2.30e-4)
- COL3A1: (potential, p 1.93e-8)
- HKDC1: (potential, p 7.91e-4)
- NID1: (potential, p 8.48e-5)
- CPXM1 (carboxypeptidase X, M14 family member 1): (potential, p 7.70e-5)
- OLFML2B: (potential, p 4.41e-6)
- FEN1 (flap structure-specific endonuclease 1): (potential, p 5.52e-5)
- SULF1 (sulfatase 1): (potential, p 3.87e-5)
- SERPINA3 (serpin family A member 3): (potential, p 3.26e-5)
- POC1A: (potential, p 8.65e-4)
- TMEM40: (potential, p 3.61e-4)
- ENSG00000287856: (potential, p 2.11e-4)
- NPAS1: (potential, p 2.24e-5)
- ALS2: (potential, p 4.06e-4)
- DONSON (DNA replication fork stabilization factor DONSON): (potential, p 4.60e-4)
- SRGAP2B: (potential, p 1.32e-5)
- HTRA3: (potential, p 3.27e-5)
- GTSE1: (potential, p 1.77e-8)
- AZIN1: (potential, p 2.82e-4)
- REN: (potential, p 3.47e-5)
- SF3B6: (potential, p 2.33e-5)
- EDNRA: (potential, p 4.71e-5)
- ADAM7: (potential, p 5.26e-7)
- LPGAT1: (potential, p 7.03e-4)
- IL2RB: (potential, p 5.33e-4)
- CLEC14A: (potential, p 7.03e-5)
- KPNA2: (potential, p 2.74e-5)
- SMKR1 (small lysine rich protein 1): (potential, p 2.38e-5)
- GCLC: (potential, p 6.65e-4)
- CKS1B: (potential, p 1.45e-6)
- KCNK1: (potential, p 2.05e-5)
- CENPU: (potential, p 4.25e-4)
- CENPM: (potential, p 8.56e-7)
- RPP30: (potential, p 9.32e-4)
- CDCA8: (potential, p 2.78e-7)
- TNFSF4: (potential, p 5.81e-4)
- CD55: (potential, p 3.47e-6)
- SQLE: (potential, p 1.18e-5)
- HELLS: (potential, p 3.39e-4)
- FXYD1: (potential, p 7.96e-6)
- MGAT3: (potential, p 2.79e-4)
- CCL5: (potential, p 5.88e-4)
- KIFC1: (potential, p 1.53e-8)
- PODNL1: (potential, p 3.35e-5)
- RPIA: (potential, p 1.12e-4)
- CTHRC1: (potential, p 2.50e-4)
- PTTG1: (potential, p 2.70e-7)
- CXCL13: (potential, p 5.74e-5)
- RPL30: (potential, p 2.24e-7)
- PLEKHS1 (pleckstrin homology domain containing S1): (potential, p 1.50e-4)
- GATA6: (potential, p 1.24e-4)
- IPO7: (potential, p 7.97e-4)
- CREB3L1: (potential, p 5.72e-6)
- RCC1: (potential, p 4.03e-4)
- UBE2S: (potential, p 1.46e-8)
- CCT5 (chaperonin containing TCP1 subunit 5): (potential, p 3.29e-7)
- RPS23: (potential, p 8.73e-4)
- NONO: (potential, p 1.95e-4)
- PRKAG2: (potential, p 1.91e-4)
- TRIM16: (potential, p 6.69e-5)
- LINGO1: (potential, p 1.96e-5)
- TOP2A (DNA topoisomerase II alpha): (potential, p 4.32e-8)
- LOX: (potential, p 8.95e-4)
- PELI1: (potential, p 1.39e-4)
- DIPK2B: (potential, p 5.59e-4)
- CDH5: (potential, p 9.22e-5)
- UGT1A6: (potential, p 5.02e-4)
- CRACD: (potential, p 6.19e-4)
- ACTA2: (potential, p 1.77e-5)
- RAMP2: (potential, p 1.30e-4)
- IGKV1-12 (immunoglobulin kappa variable 1-12): (potential, p 2.14e-4)
- COL6A2: (potential, p 2.45e-4)
- CYP2J2: (potential, p 6.44e-4)
- FST: (potential, p 8.56e-5)
- CD34: (potential, p 1.29e-4)
- DKC1: (potential, p 1.24e-4)
- TSKU: (potential, p 9.27e-5)
- CST2: (potential, p 8.28e-5)
- TPD52 (tumor protein D52): (potential, p 1.50e-6)
- LMOD1: (potential, p 1.34e-6)
- EFEMP1: (potential, p 4.50e-6)
- PRRC2C: (potential, p 7.10e-4)
- LBP: (potential, p 1.52e-4)
- SLC2A1 (solute carrier family 2 member 1): (potential, p 7.22e-4)
- NUSAP1: (potential, p 4.07e-12)
- SNRPA1: (potential, p 1.28e-6)
- SYNPO2: (potential, p 4.93e-4)
- GMPS: (potential, p 4.26e-4)
- RAD54B: (potential, p 5.03e-4)
- KIF23: (potential, p 1.50e-7)
- TALDO1: (potential, p 2.39e-4)
- ACTG2: (potential, p 1.87e-6)
- RBAK-RBAKDN (RBAK-RBAKDN readthrough): (potential, p 6.29e-4)
- NTPCR: (potential, p 8.16e-4)
- GRK5: (potential, p 9.27e-4)
- GLT8D2: (potential, p 1.46e-4)
- GJC1: (potential, p 5.78e-6)
- CDK1: (potential, p 4.02e-13)
- IGKV2-24: (potential, p 2.90e-4)
- AOC3 (amine oxidase copper containing 3): (potential, p 1.98e-4)
- PRSS3: (potential, p 6.00e-5)
- IGFBP5: (potential, p 3.08e-4)
- MRPL47: (potential, p 8.01e-4)
- GTPBP4: (potential, p 3.81e-4)
- CXCL10: (potential, p 6.04e-4)
- SFRP1: (potential, p 3.13e-4)
- STK17B: (potential, p 8.88e-5)
- NRG1: (potential, p 8.19e-4)
- GALNT2: (potential, p 3.18e-4)
- DIPK1A: (potential, p 8.64e-4)
- COL16A1: (potential, p 4.48e-6)
- PTGER3: (potential, p 2.47e-5)
- IGLV4-60: (potential, p 3.08e-4)
- BYSL: (potential, p 6.44e-4)
- FGD1: (potential, p 6.91e-4)
- MND1: (potential, p 2.07e-7)
- TRAM2: (potential, p 1.34e-4)
- PIGC: (potential, p 9.84e-7)
- SPEG: (potential, p 4.44e-4)
- UBE2C: (potential, p 2.33e-12)
- PDE1A: (potential, p 2.12e-4)
- ERG: (potential, p 4.67e-5)
- HROB: (potential, p 2.24e-8)
- COX4I2: (potential, p 2.17e-4)
- H2BC11: (potential, p 2.69e-4)
- PMAIP1: (potential, p 2.91e-4)
- POLR2J3: (potential, p 1.18e-4)
- COL1A2: (potential, p 2.01e-6)
- IL20RB: (potential, p 9.88e-4)
- F2RL2: (potential, p 5.17e-5)
- STAC: (potential, p 3.44e-4)
- LRRC4B: (potential, p 8.10e-4)
- BARD1: (potential, p 5.35e-5)
- SOX18: (potential, p 6.23e-4)
- MLLT11: (potential, p 8.86e-7)
- NRN1: (potential, p 2.28e-4)
- E2F1: (potential, p 3.71e-4)
- IGKV1D-39: (potential, p 3.73e-4)
- CDC6: (potential, p 2.73e-9)
- AEBP1 (AE binding protein 1): (potential, p 7.98e-5)
- STK26: (potential, p 8.03e-5)
- SMOC2: (potential, p 1.25e-4)
- CNN1: (potential, p 5.88e-7)
- ELN: (potential, p 3.82e-8)
- DENND2A: (potential, p 5.48e-4)
- NOTCH3: (potential, p 9.86e-7)
- IGLV1-36: (potential, p 4.34e-4)
- NOP56: (potential, p 1.73e-4)
- CENPN: (potential, p 8.40e-11)
- KIF3C: (potential, p 5.40e-4)
- TIGIT: (potential, p 2.38e-4)
- TAGLN: (potential, p 1.83e-5)
- TPST2: (potential, p 6.68e-6)
- RPL36A-HNRNPH2: (potential, p 1.48e-7)
- GBP1: (potential, p 1.04e-5)
- IDO1 (indoleamine 2,3-dioxygenase 1): (potential, p 1.65e-4)
- ADGRL4 (adhesion G protein-coupled receptor L4): (potential, p 5.10e-6)
- TPM2: (potential, p 2.83e-4)
- CDH11 (cadherin 11): (potential, p 3.40e-6)
- ADAM12: (potential, p 6.38e-4)
- PTRH2: (potential, p 7.75e-5)
- TACC3: (potential, p 1.80e-5)
- CCNB1: (potential, p 8.00e-10)
- SFRP4: (potential, p 4.62e-4)
- AFF3: (potential, p 7.05e-4)
- PABPC1 (poly(A) binding protein cytoplasmic 1): (potential, p 5.36e-7)
- IGFBP2: (potential, p 5.02e-4)
- RIPK2: (potential, p 2.21e-6)
- STARD4: (potential, p 9.10e-4)
- CEMIP: (potential, p 4.98e-4)
- PALM2AKAP2: (potential, p 7.73e-4)
- CCM2L (CCM2 like scaffold protein): (potential, p 3.72e-4)
- RUMY1: (potential, p 2.52e-5)
- CLIC2: (potential, p 2.41e-4)
- SPX: (potential, p 5.98e-5)
- OSTC (oligosaccharyltransferase complex non-catalytic subunit): (potential, p 1.19e-4)
- TXNRD1: (potential, p 3.04e-7)
- RNF103: (potential, p 2.01e-4)
- RPS18: (potential, p 3.61e-4)
- COA6 (cytochrome c oxidase assembly factor 6): (potential, p 1.88e-4)
- DES: (potential, p 8.04e-5)
- TYRO3: (potential, p 1.93e-7)
- IL15RA: (potential, p 8.57e-6)
- SELL: (potential, p 5.33e-4)
- GATA3: (potential, p 7.40e-5)
- IGHV3-49: (potential, p 1.06e-4)
- PSTPIP2: (potential, p 4.75e-4)
- RGS5: (potential, p 5.71e-4)
- PBK: (potential, p 1.47e-6)
- SLC66A3: (potential, p 9.33e-4)
- IGKV1-8: (potential, p 5.45e-4)
- COL14A1: (potential, p 1.21e-4)
- IGHV3-72: (potential, p 6.53e-4)
- RHEB: (potential, p 1.69e-4)
- COL22A1: (potential, p 1.04e-4)
- CCNA2: (potential, p 1.51e-5)
- IRAG1: (potential, p 3.87e-4)
- ABCB6: (potential, p 5.98e-4)
- IGKV3-20: (potential, p 6.94e-4)
- COXFA4L2: (potential, p 4.99e-5)
- CHORDC1: (potential, p 2.37e-5)
- SPINK1: (potential, p 4.83e-4)
- KLRK1: (potential, p 9.13e-4)
- PSMB4: (potential, p 5.14e-4)
- CEACAM19: (potential, p 1.45e-4)
- SPDL1: (potential, p 4.28e-4)
- EIF4EBP1: (potential, p 3.28e-8)
- PABPC4: (potential, p 4.08e-7)
- FGF7: (potential, p 7.12e-5)
- RPL39 (ribosomal protein L39): (potential, p 4.56e-6)
- PSAT1: (potential, p 6.76e-5)
- LAMC1: (potential, p 9.68e-4)
- UBE2T: (potential, p 9.05e-5)
- RBMS1: (potential, p 3.31e-5)
- BOLA2B: (potential, p 6.19e-8)
- COL6A3: (potential, p 4.31e-7)
- SNAI1: (potential, p 9.30e-4)
- BRIX1 (biogenesis of ribosomes BRX1): (potential, p 8.03e-6)
- PRDX4: (potential, p 2.37e-7)
- COL5A1: (potential, p 1.08e-6)
- SRPX2: (potential, p 1.84e-6)
- ADORA1: (potential, p 4.46e-4)
- ISM1: (potential, p 9.83e-4)
- IFITM1: (potential, p 2.43e-5)
- SHC1: (potential, p 4.07e-5)
- PLXDC1: (potential, p 6.94e-4)
- UPK1A (uroplakin 1A): (potential, p 5.00e-4)
- DGAT2: (potential, p 9.18e-4)
- KIF2C: (potential, p 1.49e-8)
- SLC5A2: (potential, p 2.25e-4)
- LGI4: (potential, p 4.59e-6)
- SLC22A23: (potential, p 1.10e-5)
- RPS4X: (potential, p 4.65e-4)
- POLB: (potential, p 3.99e-4)
- MALSU1: (potential, p 2.67e-11)
- NPC1L1: (potential, p 7.13e-5)
- PLXNB3: (potential, p 1.13e-7)
- ANO1: (potential, p 2.26e-5)
- EIF2S3: (potential, p 2.12e-6)
- CRLF1: (potential, p 2.88e-4)
- MX2: (potential, p 3.57e-6)
- GNG11: (potential, p 2.33e-4)
- UAP1: (potential, p 2.33e-4)
- CSPG4: (potential, p 9.29e-5)
- TDG: (potential, p 2.49e-4)
- PSMD4 (proteasome 26S subunit ubiquitin receptor, non-ATPase 4): (potential, p 4.96e-4)
- CEP55: (potential, p 1.22e-15)
- LYSMD2: (potential, p 3.27e-4)
- AFAP1L2: (potential, p 3.75e-4)
- BCCIP: (potential, p 5.65e-4)
- MCM6: (potential, p 1.30e-7)
- COL15A1: (potential, p 1.91e-4)
- RPS19: (potential, p 6.05e-4)
- SRPX: (potential, p 8.06e-8)
- CHRNA5: (potential, p 1.49e-6)
- CENPF: (potential, p 3.29e-8)
- UST: (potential, p 9.77e-4)
- SLC7A5: (potential, p 6.71e-4)
- BID: (potential, p 2.82e-4)
- PRC1: (potential, p 7.60e-9)
- STIL: (potential, p 9.24e-4)
- RHOJ: (potential, p 8.37e-5)
- IGF2: (potential, p 2.28e-4)
- LEFTY1: (potential, p 2.53e-4)
- SLC7A11: (potential, p 2.10e-6)
- DCN: (potential, p 2.71e-4)
- DUSP7: (potential, p 3.00e-5)
- MYO1B: (potential, p 6.30e-4)
- HSPG2: (potential, p 7.06e-5)
- IGHA2: (potential, p 3.47e-4)
- ZNRF1: (potential, p 1.27e-4)
- MGP: (potential, p 2.03e-4)
- FN1: (potential, p 4.98e-7)
- PDE3B: (potential, p 5.12e-4)
- FAP: (potential, p 3.63e-6)
- ZBTB24: (potential, p 4.66e-4)
- TMOD1: (potential, p 5.96e-5)
- FAM111B: (potential, p 7.34e-6)
- MTHFD2: (potential, p 1.16e-10)
- IL1R2: (potential, p 8.46e-4)
- F5: (potential, p 7.66e-5)
- BUB1B: (potential, p 4.10e-11)
- ZNF706: (potential, p 1.85e-7)
- AKR1B10: (potential, p 1.35e-5)
- ADAMTS5: (potential, p 5.98e-4)
- TPM4: (potential, p 1.60e-4)
- TGFB3: (potential, p 7.03e-4)
- TNFRSF17: (potential, p 1.56e-4)
- SACK1D: (potential, p 5.91e-9)
- TCN1: (potential, p 1.21e-5)
- MSH6: (potential, p 2.54e-4)
- PRCC: (potential, p 1.17e-4)
- LTBP2: (potential, p 1.53e-5)
- PYCR1: (potential, p 6.67e-8)
- IGKV2-28: (potential, p 1.97e-4)
- LTBP1: (potential, p 9.75e-4)

Gene class: Unfavorable prognostic genes in Kidney Renal Papillary Cell Carcinoma (TCGA)
